Organism: Bos taurus
Source: Gene Ontology annotations
Aspect: molecular function
Evidence codes: IBA biological aspect of ancestor; IEA electronic annotation; ISS sequence or structural similarity

Genes annotated directly (2):
- TK1: enables, IEA; ISS; IBA
- TK2: enables, IEA

GO term: thymidine kinase activity
Catalysis of the reaction: ATP + thymidine = ADP + thymidine 5'-phosphate.
Identifier: GO:0004797
Parent terms: is a deoxynucleoside kinase activity
